Organism: Homo sapiens
Source: ChEA3 tissue library, circulatory
Content: genes co-expressed with the factor in samples of this tissue

Co-expressed genes (300):
NUP133, COPB1, ZNF112, ZKSCAN5, ZNF845, ASCC3, AC092835.2, CTD-2331H12.8, ZNF627, ZNF180, ABCC4, ACTR8, KLHL11, ZNF613, ATG5, RANBP6, CHD8, SLC9A7P1, ZNF702P, GCC1, AC096949.1, TARS1, BTBD10, TCP1, ASNSD1,
LARS1, SKIC3, CAND1, SACS, ZNF410, ATMIN, PWP1, RARS1, ARMCX5, POLR2B, H2BC12L, SMARCE1P1, ZSCAN20, ZNF443, HEATR1, TFIP11, HACD3, AL109923.1, ZNF616, CAMSAP1, XRN2, WDR75, DHX40, CRNKL1, ZNF625,
YARS2, BBS12, HNRNPLL, CLTC, H2BC27P, INTS8, ELP1, EIF4A1, ZUP1, IQCJ-SCHIP1, GFM2, ZW10, ZNF184, RIMBP3C, EXOC2, ZNF146, ZNF607, EPRS1, GPR151, DESI2, ZNF45, PDCD11, INTS4, POT1, RP11-508N12.3,
RPL23AP33, UBE3C, ANKRD50, KDM1A, SLC16A1, PHKA1, NUP205, DCLRE1A, PLK2, ZNF221, EIF4BP6, IARS1, TAF2, COP1, SLC2A3P4, FASTKD2, RP11-1415C14.3, ZNF473, LRPPRC, RPN1, ZNF823, BCAT1, CRK, BMS1, FOCAD,
ZNF77, KRT8P39, EFL1, PTPRK, CSDE1, ZNF416, KLHL18, CDCA4P4, AL022067.1, TNFRSF10D, R3HDM2P1, TYW2, DDX20, GPR161, RPLP1P13, RAF1P1, SMG8, BOD1, CCT8, SEC23A, NBAS, MAPKAP1, RP11-613M10.8, CEP170P1, COPA,
TMX2P1, CCNG1, ZNF805, CKS1BP3, TP53BP1, TGS1, NAA35, RP11-357G3.1, TYW1, PALB2, PLS3, EML1, DDX50, CTC-320C6.1, FBXW11, ECPAS, CUL1, HBS1L, PTK2, RP11-635N19.2, CCT6A, ZNF879, RTCB, FSBP, METTL13,
RP11-1070B7.3, CTNNAL1, AL513412.1, GLUD1, RECQL, NFU1P2, AHNAK2, ZNF778, TNPO1P1, BZW1P2, ABCC11, GTF2E2, RP11-98J23.2, AC007279.2, SLC25A24, DYNC1H1, HSPA8, MED23, WDR47, RP11-598P20.3, DCTN5, EXOC1, AASDH, RP11-545M17.2, MTOR,
PUS3, ZFYVE9, KLHL2, UBA6, TNPO3, ICE1, DHX9, EIF3D, WAPL, FLNA, KRT18P31, EIF2A, VPS50, GNAI3, RPEP1, HARS2, ZNF222, ZNF304, TRAPPC8, ARMC1, DHX32, KANSL2, KBTBD4, NGRN, ATP6V1A,
ESYT1, ACOT9, BAG5, ETF1, URB2, JAK1, DNAAF2, CLNS1A, FBXO28, RPL9P31, RP1-27O5.3, GSKIP, POLR1B, RALGAPA1P1, ZNF484, STT3B, TSR1, GTF3C3, CHD1L, AP3B1, TRIM37, CLPB, RPL39, HECTD1, XRCC5,
CCT3, YME1L1, RPL17, COPB2, SMARCAD1, IFT70B, PRPF18, ADSL, ZNF749, MSH6, TWF1, CCT2, CH507-9B2.5, POLR3B, ERCC8, WDR11, SMG1P6, SHLD3, C18ORF21, ABCE1, WDR70, RP11-295P9.2, KHNYN, THAP12, GNL3,
CPSF3, RPS9, INTS13, RTL1, ZNF30, ZNF730, VEPH1, PIK3R4, RPS4XP17, PLLP, TBC1D9, IPPK, ZNF75A, MORF4L2, UTP18, DCBLD1, RNF14, EPHA4, ARFGEF2, MMADHC, CCT4, BTRC, PMS2P3, ZFR, KDM4A,
SCCPDH, SEC13, PMS2, PRPSAP2, RPL12P29, PET117, NECTIN3, KCTD15, NAE1, ALS2, CTD-2194F4.2, ST8SIA2, GDI2, NSFP1, HSPD1P16, SMURF2, GEMIN5, VIRMA, CDK17, IFT70A, NVL, MTIF2, CAPNS2, AC006195.2, NARS2

Transcription factor: ZNF816 (zinc finger protein 816)
